Connexin-25 (Cx25)
Therapeutic Target Database, literature-reported target

Gene: GJB7
Synonyms: Gap junction beta-7 protein; CX25
Class: Gap junction-forming connexin
Function: One gap junction consists of a cluster of closely packed pairs of transmembrane channels, the connexons, through which materials of low MW diffuse from one cell to a neighboring cell.

Drugs by highest clinical status
Investigative: octanol (inhibitor)
